Set: cerebrovascular disease, ischemic
Species: Homo sapiens
Database: Harmonizome dataset GAD Gene-Disease Associations
Description: disease cluster belonging to disease group cardiovascular (Genetic Association Database)
Set type: disease
Association: gene-disease associations curated from genetic association studies
Measurement: genetic association by data aggregation from genome-wide association and other genetic association studies

Genes (7):
ADIPOQ, ACE, CYBA, HMOX1, F5, GP1BA, PROCR
